Organism: Homo sapiens
Source: miEAA, NPInter mature

microRNAs (8):
- hsa-miR-188-3p
- hsa-miR-134-5p
- hsa-miR-204-3p
- hsa-miR-211-3p
- hsa-miR-3118
- hsa-miR-6866-3p
- hsa-miR-200a-5p
- hsa-miR-141-3p

microRNA set: CTD-2007H13.3
